Organism: Homo sapiens
Source: Enrichr library BioPlex 2017
Set type: proteins that physically interact with the named protein or belong to its complex
Resource: http://bioplex.hms.harvard.edu/

Genes (10):
DIS3, NSMCE1, SMDT1, SMC6, ACSL4, SMC5, TLK2, NSMCE2, PTGES2, NSMCE3

Gene set: EID3
